# WIZ

Organism: Homo sapiens
Source: Harmonizome dataset Pathway Commons Protein-Protein Interactions
Set type: interacting protein
Association: protein-protein associations from low-throughput or high-throughput protein-protein interaction data
Measurement: association by data aggregation

widely interspaced zinc finger motifs.  (NCBI Entrez Gene Database, 58525)

Genes (714):
ABCF1, ABCF3, ACIN1, ACTB, ACTL6A, ACTR1A, ACTR2, ADNP, AFG2A, AFG2B, AHDC1, AHNAK, ANAPC1, ANLN, ANXA7, AP1B1, AP3B1, APBB1IP, APEX1, API5, AQR, ARAP1, ARCN1, ARF4, ARF5,
ARFGEF2, ARHGEF1, ARHGEF2, ARID1A, ARID2, ATM, ATR, ATRX, AURKA, AURKB, BABAM1, BAZ1A, BCAS2, BCL7A, BCL7C, BCLAF1, BLM, BRCA1, BRD7, BRD8, BRIX1, BRMS1, BTAF1, BUB1, BUB1B,
BUB3, BZW1, BZW2, C8orf33, CABIN1, CAD, CAND1, CAPG, CAPZA1, CBX1, CBX3, CBX5, CCNB1, CCNT1, CCT2, CCT3, CCT4, CCT5, CCT6A, CCT7, CCT8, CDC16, CDC23, CDC27, CDC5L,
CDC73, CDCA8, CDK1, CDK12, CDK2AP2, CDK3, CDK9, CDKN1A, CDKN2AIP, CDYL, CHAF1A, CHAF1B, CHAMP1, CHD1L, CHD3, CHD4, CHD7, CHD8, CHEK1, CHERP, CHRAC1, CKAP5, CLOCK, CLP1, CLTC,
CNOT1, COPA, COPB1, COPB2, COPG1, COPG2, COPS3, COPS5, COPS6, CPNE3, CPSF1, CPSF2, CPSF3, CPSF4, CPSF7, CSE1L, CSK, CSTF3, CTBP1, CTBP2, CTCF, CTNNA1, CTTN, CUL1, DCTN1,
DCTN2, DDB1, DDX1, DDX17, DDX19A, DDX19B, DDX21, DDX23, DDX39A, DDX39B, DDX3X, DDX41, DDX42, DDX46, DDX5, DEPDC7, DHRS7, DHX15, DHX36, DHX8, DHX9, DIAPH1, DIAPH3, DIDO1, DMAP1,
DNAJA1, DNAJC13, DNM1L, DNM2, DNTTIP1, DOCK1, DOCK2, DPF2, DRG1, DSN1, DSP, DYNC1H1, DYNC1LI2, EBNA1BP2, EED, EEF1A1, EEFSEC, EFTUD2, EHD1, EHD4, EHMT1, EHMT2, EIF2S1, EIF2S2, EIF2S3,
EIF3E, EIF3G, EIF3H, EIF3I, EIF3L, EIF4A1, EIF4A3, EIF4G2, EIF5B, ELAVL1, ENAH, EPPK1, EPS8L2, ESRRA, ETF1, ETV6, EXOC1, EXOC2, EXOC3, EXOC4, EXOC5, EXOC7, EXOSC10, EXOSC6, FANCI,
FASN, FEN1, FERMT1, FHOD1, FIP1L1, FLNA, FUBP1, FUS, FYTTD1, G3BP2, GATAD2A, GATAD2B, GCN1, GEMIN4, GNA14, GSDME, GSE1, GSPT1, GTF2I, GTF3C1, GTF3C2, GTF3C3, GTF3C4, GTPBP4, GULP1,
HBS1L, HDAC1, HDAC2, HDLBP, HECW2, HELLS, HIP1R, HIRA, HLTF, HMG20A, HMG20B, HMGB1, HMGB2, HMGB3, HNRNPA0, HNRNPA1, HNRNPA2B1, HNRNPA3, HNRNPAB, HNRNPC, HNRNPD, HNRNPF, HNRNPH1, HNRNPK, HNRNPM,
HNRNPR, HNRNPU, HNRNPUL1, HPF1, HSP90AA1, HSP90AB1, HSP90B1, HSPA12A, HSPA1B, HSPA5, HSPA8, HSPB1, HSPD1, HTATSF1, IK, ILF2, ILF3, ILK, INCENP, INO80E, INTS1, INTS12, INTS13, INTS3, IPO5,
IPO8, IPO9, IQGAP1, KDM1A, KHDRBS1, KIF11, KIF21A, KIF27, KIF2C, KIF4A, KIFBP, KMT2D, KPNA1, KPNA2, KPNA3, KPNA4, KPNB1, KRT10, KTI12, LDLRAP1, LIMS1, LMNA, LRIF1, LRRC40, LRRC47,
LRWD1, LUC7L2, MAD1L1, MAGED2, MAP2K2, MAP2K3, MAP2K7, MAP7D3, MAPKAP1, MATR3, MAU2, MBD2, MBD3, MDC1, MDM2, MDN1, MED4, METTL13, MIDEAS, MIER1, MIER2, MIER3, MIS12, MLH1, MLKL,
MLST8, MORF4L1, MORF4L2, MRE11, MSH2, MSH6, MTA1, MTA2, MTA3, MTCL3, MTOR, MVP, MYH9, MYO15B, NACC1, NARF, NAV3, NBN, NCAPD2, NCAPG, NCAPH, NCOR1, NCOR2, NDC80, NELFB,
NELFCD, NFATC2, NFIA, NFIC, NGEF, NIBAN2, NIPBL, NOLC1, NONO, NOTCH1, NR2C2, NR2F1, NR2F2, NR2F6, NSF, NSL1, NSUN5, NUCLEOLIN, NUDC, NUF2, NUP153, NUP155, NUP37, OLA1, ORC2,
ORC3, OSGEP, OXSR1, PABPC1, PABPN1, PAK1, PAK4, PARP2, PARP4, PARVA, PARVB, PAXIP1, PBRM1, PCBP2, PCF11, PCNA, PDCD6IP, PDLIM7, PELP1, PFKM, PFKP, PHF21A, PHGDH, PICALM, PIK3R4,
PIN1, PKN2, PKNOX1, PKP3, PLEC, PLK1, PLRG1, PMF1, PNN, POGZ, POLD1, POLE, POLE2, POLR1C, POLR2A, POLR2E, PPP1CA, PPP2CA, PPP2CB, PPP2R1A, PPP2R1B, PPP2R5A, PPP2R5E, PPP6R3, PRDM16,
PRKAG1, PRKDC, PRPF19, PRPF40A, PRPF6, PRPF8, PRR14, PRR5, PSMC1, PSMC2, PSMC3, PSMC4, PSMC5, PSMC6, PSMD1, PSMD11, PSMD12, PSMD13, PSMD2, PSMD3, PTBP1, PUF60, PUM2, PURA, PWP1,
RACGAP1, RAD18, RAD21, RAD50, RAE1, RALY, RAN, RANBP2, RANGAP1, RBBP4, RBBP5, RBBP7, RBM10, RBM14, RBM15, RBM17, RBM39, RBM4, RBM45, RBMX, RCC1, RCOR1, RCOR2, RCOR3, RERE,
RFC2, RFC3, RFC4, RFC5, RICTOR, RIF1, RING1, RIOK1, RLF, RNF2, ROCK2, RPL12, RPL13, RPL19, RPL22, RPL23A, RPL26, RPL26L1, RPL3, RPL31, RPL36, RPL4, RPL5, RPL7A, RPL8,
RPLP0, RPP14, RPS10, RPS14, RPS18, RPS19, RPS25, RPS3, RPS3A, RPS6KA4, RPS6KB2, RPS9, RREB1, RTCB, RUVBL1, RUVBL2, S100A8, SAP130, SAP30, SAP30L, SART1, SCAI, SCYL2, SEC23B, SEC31B,
SEH1L, SENP7, SEPTIN7, SEPTIN9, SETX, SF3A1, SF3A3, SF3B1, SF3B2, SF3B3, SF3B4, SFPQ, SGO1, SHOC2, SHROOM3, SIN3A, SIN3B, SMARCA2, SMARCA4, SMARCA5, SMARCAD1, SMARCB1, SMARCC1, SMARCC2, SMARCD1,
SMARCE1, SMC1A, SMC2, SMC3, SMC4, SMCHD1, SMN2, SND1, SNRNP200, SNRNP40, SNRNP70, SNRPB2, SNRPD3, SNUPN, SNW1, SP1, SP3, SPTAN1, SPTBN1, SQSTM1, SRP19, SRP54, SRP68, SRP72, SRRM1,
SRRM2, SRSF1, SRSF11, SRSF2, SRSF3, SRSF5, SRSF6, SRSF7, STAG1, SUGT1, SUMO1, SUMO2, SUPV3L1, SUV39H1, SUV39H2, SUZ12, SYMPK, SYNCRIP, TAF12, TAF9, TAOK1, TARDBP, TBL1XR1, TCP1, TERF2,
TERF2IP, TFAP4, TFCP2, TFCP2L1, THOC1, THOC2, THRAP3, THYN1, TIA1, TIAL1, TIMM50, TK1, TLN1, TMPO, TOPBP1, TOX4, TRAP1, TRIM28, TRIP12, TRIP13, TRUB1, TSC22D1, TSG101, TTF2, TTK,
TUBA1A, TUBA3E, TUBA4A, TUBB, TUBB1, TUBB3, TUBB4B, TUBG1, TUBGCP2, TUBGCP3, TUFM, TWF1, U2AF1, U2AF2, U2SURP, UBA5, UBC, UBE2M, UBE2N, UBE2Q1, UBL4A, UBP1, UCHL5, UHRF2, UNC45A,
UPF1, UPF2, USF2, USP39, USP48, VASP, VIM, VPS33B, VRK1, WAPL, WDR18, WDR33, WDR5, XPO6, XRCC6, XRN2, YBX3, YEATS2, YTHDC2, YY1, ZBTB1, ZBTB7A, ZBTB7B, ZC3H4, ZFP1,
ZFP82, ZHX3, ZMYM2, ZMYM3, ZNF195, ZNF227, ZNF24, ZNF264, ZNF274, ZNF280D, ZNF302, ZNF324, ZNF324B, ZNF326, ZNF335, ZNF45, ZNF460, ZNF462, ZNF483, ZNF518A, ZNF552, ZNF566, ZNF568, ZNF569, ZNF585A,
ZNF585B, ZNF620, ZNF625, ZNF638, ZNF649, ZNF688, ZNF689, ZNF724, ZNF747, ZNF764, ZNF773, ZNF8, ZNF829, ZZZ3

Link: http://www.ncbi.nlm.nih.gov/gene/58525
